GO term: citrate synthase activity
Species: Rattus norvegicus
Database: Gene Ontology annotations
Description: Catalysis of the reaction: acetyl-CoA + H2O + oxaloacetate = citrate + CoA.
Identifier: GO:0036440
Synonyms: citrate (Re)-synthase activity; citrate (Si)-synthase activity
Parent terms: is a acyltransferase activity, acyl groups converted into alkyl on transfer
Aspect: molecular function
Evidence codes: IBA biological aspect of ancestor; IDA direct assay; IEA electronic annotation; ISO sequence orthology; ISS sequence or structural similarity

Genes annotated directly (1):
- Cs (citrate synthase): enables, IDA PMID:15809022; IEA; ISS; IBA; 1 more
